F11 (Homo sapiens): relations recorded in curated interaction databases

F11 interacts with APP (IntAct/BioGRID) [PMID 28514442, 33961781]; BRME1 (BioGRID) [PMID 33961781]; CRELD2 (IntAct/BioGRID) [PMID 28514442, 33961781]; F2 (HPRD) [PMID 1652157]; GP1BA (HPRD) [PMID 11696542]; HGF (HPRD) [PMID 12372819]; HNF1A (BIND) [PMID 14988562]; KNG1 (BioGRID/HPRD) [PMID 291905, 1652157]; KRT8 (IntAct/BioGRID) [PMID 30021884]; N4BP2L2 (IntAct/BioGRID) [PMID 28514442]; ONECUT1 (BIND) [PMID 14988562]; PRCC (IntAct/BioGRID) [PMID 28514442, 33961781]; SERPINA5 (BioGRID/HPRD) [PMID 2551064]; SERPINF2 (HPRD) [PMID 8703832]; SPG11 (IntAct); TFPI2 (HPRD) [PMID 8555184]; VDAC1 (IntAct/BioGRID) [PMID 30021884].